Organism: Homo sapiens
Source: GeneSigDB
Tissue: Leukemia
Study organism: Human
Platform: affy_U133A
Source paper: PMID 18416598, SuppTable31

Genes (50):
ABCB1, ARHGAP25, ASF1B, ASPM, BCL3, BUB1, BUB1B, CD37, CDC20, CENPA, CENPF, CENPM, CKS2, CTPS1, FANCI, FCMR, FEN1, GINS2, GMNN, H2AX, HLA-C, HLA-E, HLA-G, HMGB2, HMMR,
ITGAM, KLF2, MKI67, MZT2A, PDSS1, POLD3, RAB29, RCC1, RGS1, RIGI, RNASEH2A, RP13-672B3.2, RPA3, RRM1, SEL1L, SLC2A3, SMARCA2, SMC4, ST6GAL1, STAT3, TACC1, TPP1, TYMS, ZFP36, ZWINT

Signature: Leukemia_Sorich08_50genes
SuppTable3 The top 50 probe-sets associated with WBC
